GO term: piP-body
Species: Xenopus laevis
Database: Gene Ontology annotations
Description: A P granule that contains the PIWIL4-TDRD9 module, a set of proteins that act in the secondary piRNA pathway.
Identifier: GO:0071547
Parent terms: is a P granule
Aspect: cellular component
Evidence codes: ISS sequence or structural similarity

Genes annotated directly (1):
- ddx4.L (DEAD-box helicase 4 L homeolog): located in, ISS
